# ztf-22 (C2H2-type domain-containing protein)

Organism: Caenorhabditis elegans
Source: TFLink, small- and large-scale evidence

Targets (4):
egg-5, rpl-15, cdc-48.1, pck-2
